UDP-glucose transmembrane transporter activity (GO:0005460)
Homo sapiens, miEAA, GO Annotations indirect mature

microRNAs (15):
hsa-miR-1236-3p, hsa-miR-1470, hsa-miR-2276-5p, hsa-miR-2682-3p, hsa-miR-3194-3p, hsa-miR-4267, hsa-miR-4469, hsa-miR-4667-3p, hsa-miR-4699-3p, hsa-miR-5001-3p, hsa-miR-5586-5p, hsa-miR-642a-5p, hsa-miR-6781-3p, hsa-miR-6892-3p, hsa-miR-877-3p
